Parkinson's disease 17
Mus musculus, Alliance of Genome Resources disease annotations

A late-onset Parkinson disease that has material basis in heterozygous mutation in the VPS35 gene on chromosome 16q13.

Identifier: DOID:0060897
Synonyms: autosomal dominant Parkinson disease 17; PARK17; Parkinson disease 17; VPS35-RELATED CONDITION
Parent terms: is a autosomal dominant disease; is a late onset Parkinson's disease
Evidence codes: IEA electronic annotation; TAS traceable author statement

Associated genes (1):
- Vps35 (VPS35 retromer complex component): implicated, TAS (Vps35<Gt(RRK261)Byg>) PMID:26203154; TAS (Vps35<tm1.1Hlw>) PMID:33257649 | implicated via orthology, IEA based on VPS35 (Hsa)
